# Clinodactyly of the 5th toe

Organism: Homo sapiens
Source: DisGeNET, all sources
Class: Anatomical Abnormality

Score 0.1 to 0.3 (13):
KCNJ2, PIGH, RNF6, SALL1, TGFBR2, TRIP12, DLEC1, ALG3, WWOX, MAGEL2, HDAC8, CKAP2L, UNC80

UMLS: C4025741
